TNK2 (tyrosine kinase non receptor 2)
Homo sapiens, KEA3, PhosD.All library

Content: substrates predicted by PhosD

Predicted substrates (263):
ABL1, ABL2, ACIN1, ACLY, AKAP13, AKT1, AKT2, ALK, ALYREF, AMPH, ANKFY1, ANKRD28, ANKZF1, AR, ARAF, ARHGEF1, ARHGEF11, ARHGEF12, ASAP1, ASAP2, ATM, ATR, AURKB, AXL, BAG3,
BAIAP2, BARD1, BCAR1, BIN1, BLK, BTK, CAMK1, CAMK1D, CAMK2A, CAMK2B, CAMK2D, CAMK4, CBL, CD2AP, CDC5L, CDH1, CDH15, CDH2, CDK1, CDK6, CDK7, CDK9, CHD7, CHUK, CPSF6,
CPSF7, CRK, CSNK1G2, CSNK2A1, CSNK2A2, CSTF2, CTBP1, CTBP2, CTTN, CTTNBP2, DAZAP1, DLG1, DLG3, DNMT1, DOCK4, DSG3, EGFR, ELAVL1, ERBB4, ERRFI1, ESR1, EZH2, FEM1B, FER, FES,
FGR, FHL2, FUS, FYN, GAK, GAPDH, GIT1, GNA12, GNA13, GRAP2, GRB2, GRK5, GSK3A, GSK3B, HADHA, HCK, HECW1, HECW2, HIPK3, HNRNPA3, HNRNPCL1, HNRNPF, HNRNPH3, HNRNPR, HSD17B10,
IGF2BP1, IGF2BP2, IGF2BP3, INVS, ITCH, KANK1, KANK2, KDM1A, LASP1, LATS1, LATS2, LCK, LCOR, LMO4, LRRK1, LRRK2, LTK, LYN, MAGI3, MAK, MAP3K5, MAP4K4, MAPK1, MAPK14, MAPK3,
MAPK8, MAPKAPK2, MATK, MATR3, MERTK, MET, MIA3, MTA1, MTA2, MYH9, MYLK, N4BP2, NCK1, NCK2, NCOR1, NCOR2, NEBL, NEDD4, NEDD4L, NEDD9, NEK9, NFKB1, NFKB2, NFKBIA, NONO,
NPHP1, NR0B1, NR0B2, NR2C1, NR2C2, NR2F1, NR2F6, NR3C1, NR3C2, NR5A1, NTRK1, NTRK2, NTRK3, NUCLEOLIN, OTUD4, OTUD7B, PABPC1, PABPC3, PABPC4, PAK1, PAK2, PAK6, PALS1, PAX6, PCDH10,
PCDH17, PDGFRB, PDLIM7, PGD, PIK3R1, PIK3R2, PLCG1, PLCG2, POU2F1, POU2F2, POU5F1, PPARG, PPP1R13L, PRKCA, PRKCB, PRKCD, PRKCE, PRKDC, PRPF40A, PSPC1, PTK2, PTK6, PXN, RAD23A, RAF1,
RARA, RASA1, RBM39, RBMS1, RBMX, RC3H1, RCOR1, RET, RNASEL, RPL23A, RXRA, SART3, SCAF4, SCAF8, SF3B6, SFPQ, SGK1, SH3GLB1, SH3KBP1, SH3PXD2A, SHANK2, SIX3, SMARCA1, SMARCC1, SMURF1,
SNAP23, SNX9, SPTAN1, SQSTM1, SRC, SRPK1, SRSF1, SRSF10, SRSF3, SRSF5, STK38, SYK, TARDBP, TCERG1, TDRD3, TEC, TERF1, TES, TGFB1I1, TGIF1, TJP1, TLK1, TNK2, TNRC6B, TOE1,
TRIP6, U2SURP, VAV1, VAV2, VAV3, VTI1B, WNK1, WWOX, WWP2, YES1, ZDHHC17, ZEB2, ZHX1
